beta-Ketothiolase Deficiency
Mus musculus, SMPDB, Enrichment Map gene sets

Identifier: SMP0000173
Note: members projected from human orthologs

Genes (28):
Abat Acaa2 Acad8 Acadm Acads Acadsb Acat1 Aldh2 Aldh6a1 Aox1 Auh Bcat1 Bckdha Bckdhb Dbt Dld Echs1 Hibadh Hibch Hmgcl Hmgcs2 Hsd17b10 Ivd Mccc1 Mccc2
Oxct1 Pcca Pccb
